presynaptic actin cytoskeleton organization
Homo sapiens, Harmonizome dataset SynGO Synaptic Gene Annotations

Set type: biological term
Association: gene-biological terms associations from curated gene annotations
Measurement: association by literature curation

Genes (8):
ARHGEF7, TLN2, PFN2, PCLO, ABI1, SERPINB8, ABI2, DAAM1
